# Abnormal cerebral white matter morphology

Organism: Homo sapiens
Source: Human Phenotype Ontology gene annotations
Further genes annotated only to more specific terms: 1061

An abnormality of the cerebral white matter.

Genes with this phenotype in their diseases (135):
- SLC2A3 (solute carrier family 2 member 3): Huntington disease (ORPHA:399, occasional)
- YWHAZ (tyrosine 3-monooxygenase/tryptophan 5-monooxygenase activation protein zeta): Popov-Chang syndrome (OMIM:618428, 1/1)
- RRM1 (ribonucleotide reductase catalytic subunit M1): Autosomal recessive progressive external ophthalmoplegia (ORPHA:254886, occasional)
- RNU4-2 (RNA, U4 small nuclear 2): neurodevelopmental disorder with hypotonia, brain anomalies, distinctive facies, and absent language (OMIM:620851, 1/1)
- SCO2 (synthesis of cytochrome C oxidase 2): cardioencephalomyopathy, fatal infantile, due to cytochrome c oxidase deficiency 1 (OMIM:604377, 1/1)
- TK2 (thymidine kinase 2): Autosomal recessive progressive external ophthalmoplegia (ORPHA:254886, occasional)
- GFM2 (GTP dependent ribosome recycling factor mitochondrial GFM2): Combined oxidative phosphorylation defect type 39 (ORPHA:565624, frequent)
- ZFYVE26 (zinc finger FYVE-type containing 26): Kjellin syndrome (ORPHA:100996, frequent)
- SLC1A4 (solute carrier family 1 member 4): spastic tetraplegia-thin corpus callosum-progressive postnatal microcephaly syndrome (OMIM:616657, 1/2)
- EIF2B5 (eukaryotic translation initiation factor 2B subunit epsilon): leukoencephalopathy with vanishing white matter 5 (OMIM:620315, 1/4)
- SPTBN4 (spectrin beta, non-erythrocytic 4): neurodevelopmental disorder with hypotonia, neuropathy, and deafness (OMIM:617519, 1/3)
- GCDH (glutaryl-CoA dehydrogenase): Glutaryl-CoA dehydrogenase deficiency (ORPHA:25, occasional)
- TRAPPC9 (trafficking protein particle complex subunit 9): intellectual developmental disorder, autosomal recessive 13 (OMIM:613192, 1/3)
- BCAP31 (B cell receptor associated protein 31): CADDS (ORPHA:369942, frequent)
- CBS (cystathionine beta-synthase): Homocystinuria due to cystathionine beta-synthase deficiency (ORPHA:394, occasional)
- ISCA1 (iron-sulfur cluster assembly 1): Multiple mitochondrial dysfunctions syndrome type 5 (ORPHA:569274, frequent)
- LAMA2 (laminin subunit alpha 2): muscular dystrophy, limb-girdle, autosomal recessive 23 (OMIM:618138, 6/6)
- KMT2C (lysine methyltransferase 2C): Kleefstra syndrome due to a point mutation (ORPHA:261652, occasional)
- FKTN (fukutin): Congenital muscular dystrophy without intellectual disability (ORPHA:370980, frequent); muscular dystrophy-dystroglycanopathy type B4 (OMIM:613152, 1/1)
- ALG11 (ALG11 alpha-1,2-mannosyltransferase): ALG11-CDG (ORPHA:280071, occasional)
- LSM11 (LSM11, U7 small nuclear RNA associated): Aicardi-Goutieres syndrome 8 (OMIM:619486, 2/2)
- STXBP2 (syntaxin binding protein 2): Familial hemophagocytic lymphohistiocytosis (ORPHA:540, occasional)
- MRPL12 (mitochondrial ribosomal protein L12): combined oxidative phosphorylation deficiency 45 (OMIM:618951, 1/1)
- ERMARD (ER membrane associated RNA degradation): 6q terminal deletion syndrome (ORPHA:75857, very frequent)
- SYNE1 (spectrin repeat containing nuclear envelope protein 1): Autosomal recessive ataxia, Beauce type (ORPHA:88644, occasional)
- RNF168 (ring finger protein 168): RIDDLE syndrome (ORPHA:420741, occasional)
- CSF1R (colony stimulating factor 1 receptor): leukoencephalopathy, diffuse hereditary, with spheroids 1 (OMIM:221820)
- LIG3 (DNA ligase 3): Mitochondrial neurogastrointestinal encephalomyopathy (ORPHA:298, frequent)
- TYMP (thymidine phosphorylase): Mitochondrial neurogastrointestinal encephalomyopathy (ORPHA:298, frequent)
- VPS13D (vacuolar protein sorting 13 homolog D): autosomal recessive cerebellar ataxia-saccadic intrusion syndrome (OMIM:607317, very rare)
- VCP (valosin containing protein): Behavioral variant of frontotemporal dementia (ORPHA:275864, frequent); Progressive non-fluent aphasia (ORPHA:100070, frequent)
- PEX16 (peroxisomal biogenesis factor 16): peroxisome biogenesis disorder 8B (OMIM:614877, 1/4)
- PIGB (phosphatidylinositol glycan anchor biosynthesis class B): developmental and epileptic encephalopathy, 80 (OMIM:618580)
- MTRR (5-methyltetrahydrofolate-homocysteine methyltransferase reductase): Methylcobalamin deficiency type cblE (ORPHA:2169, frequent)
- RNASEH2C (ribonuclease H2 subunit C): Aicardi-Goutieres syndrome 3 (OMIM:610329)
- SLC13A5 (solute carrier family 13 member 5): developmental and epileptic encephalopathy, 25 (OMIM:615905)
- SIN3B (SIN3 transcription regulator family member B): SIN3-related intellectual disability syndrome due to a point mutation (ORPHA:500166, occasional)
- MORC2 (MORC family CW-type zinc finger 2): Autosomal dominant Charcot-Marie-Tooth disease type 2Z (ORPHA:466768, occasional)
- CYP7B1 (cytochrome P450 family 7 subfamily B member 1): Autosomal recessive spastic paraplegia type 5A (ORPHA:100986, frequent)
- YY1 (YY1 transcription factor): Gabriele-de Vries syndrome (ORPHA:506358, occasional)
- LRP12 (LDL receptor related protein 12): oculopharyngodistal myopathy 1 (OMIM:164310, 2/3)
- ACOX1 (acyl-CoA oxidase 1): Mitchell syndrome (OMIM:618960)
- GRN (granulin precursor): Behavioral variant of frontotemporal dementia (ORPHA:275864, frequent); Progressive non-fluent aphasia (ORPHA:100070, frequent)
- CRPPA (CDP-L-ribitol pyrophosphorylase A): Congenital muscular dystrophy without intellectual disability (ORPHA:370980, frequent)
- TMTC3 (transmembrane O-mannosyltransferase targeting cadherins 3): Cobblestone lissencephaly without muscular or ocular involvement (ORPHA:352682, frequent)
- B4GAT1 (beta-1,4-glucuronyltransferase 1): muscular dystrophy-dystroglycanopathy (congenital with brain and eye anomalies), type A13 (OMIM:615287, 1/4)
- PSEN1 (presenilin 1): Behavioral variant of frontotemporal dementia (ORPHA:275864, frequent); Progressive non-fluent aphasia (ORPHA:100070, frequent)
- MAPT (microtubule associated protein tau): Behavioral variant of frontotemporal dementia (ORPHA:275864, frequent); Progressive non-fluent aphasia (ORPHA:100070, frequent)
- PIGA (phosphatidylinositol glycan anchor biosynthesis class A): multiple congenital anomalies-hypotonia-seizures syndrome 2 (OMIM:300868, 1/1)
- SATB2 (SATB homeobox 2): SATB2-associated syndrome due to a pathogenic variant (ORPHA:576283, frequent)
- FH (fumarate hydratase): Fumaric aciduria (ORPHA:24, occasional)
- BPTF (bromodomain PHD finger transcription factor): neurodevelopmental disorder with dysmorphic facies and distal limb anomalies (OMIM:617755, 3/10)
- TMEM67 (transmembrane protein 67): Senior-Boichis syndrome (ORPHA:84081, occasional)
- THOC2 (THO complex subunit 2): intellectual developmental disorder, X-linked, syndromic, Kumar type (OMIM:300957, 15/32)
- STAT2 (signal transducer and activator of transcription 2): pseudo-TORCH syndrome 3 (OMIM:618886, 2/2)
- TOP3A (DNA topoisomerase III alpha): Autosomal recessive progressive external ophthalmoplegia (ORPHA:254886, occasional)
- MTRFR (mitochondrial translation release factor in rescue): Combined oxidative phosphorylation defect type 7 (ORPHA:254930, occasional)
- STX11 (syntaxin 11): Familial hemophagocytic lymphohistiocytosis (ORPHA:540, occasional)
- LAMB1 (laminin subunit beta 1): cobblestone lissencephaly without muscular or ocular involvement (OMIM:615191, 4/4); Cobblestone lissencephaly without muscular or ocular involvement (ORPHA:352682, frequent)
- ENTPD1 (ectonucleoside triphosphate diphosphohydrolase 1): Autosomal recessive spastic paraplegia type 64 (ORPHA:401810, occasional); hereditary spastic paraplegia 64 (OMIM:615683, 2/2)
- HMGCL (3-hydroxy-3-methylglutaryl-CoA lyase): 3-hydroxy-3-methylglutaric aciduria (OMIM:246450)
- HECW2 (HECT, C2 and WW domain containing E3 ubiquitin protein ligase 2): neurodevelopmental disorder with hypotonia, seizures, and absent language (OMIM:617268, 1/1)
- ASXL3 (ASXL transcriptional regulator 3): Bainbridge-Ropers syndrome (ORPHA:352577, occasional)
- CUL4B (cullin 4B): intellectual developmental disorder, X-linked, syndromic, Cabezas type (OMIM:300354, occasional)
- SIN3A (SIN3 transcription regulator family member A): SIN3-related intellectual disability syndrome due to a point mutation (ORPHA:500166, occasional)
- TOE1 (target of EGR1, exonuclease): Pontocerebellar hypoplasia type 7 (ORPHA:284339, frequent)
- SUGCT (succinyl-CoA:glutarate-CoA transferase): Glutaric acidemia type 3 (ORPHA:35706, occasional)
- SLC35A2 (solute carrier family 35 member A2): SLC35A2-CDG (ORPHA:356961, frequent)
- TSEN54 (tRNA splicing endonuclease subunit 54): pontocerebellar hypoplasia type 2A (OMIM:277470)
- KCNQ2 (potassium voltage-gated channel subfamily Q member 2): KCNQ2-related developmental and epileptic encephalopathy (ORPHA:439218, very frequent)
- PLA2G6 (phospholipase A2 group VI): PLA2G6-related neurodegeneration, infantile-onset (ORPHA:35069, frequent)
- HPDL (4-hydroxyphenylpyruvate dioxygenase like): neurodevelopmental disorder with progressive spasticity and brain white matter abnormalities (OMIM:619026, 12/12)
- ALDH18A1 (aldehyde dehydrogenase 18 family member A1): Autosomal dominant spastic paraplegia type 9A (ORPHA:447753, occasional)
- CHMP2B (charged multivesicular body protein 2B): Behavioral variant of frontotemporal dementia (ORPHA:275864, frequent); Progressive non-fluent aphasia (ORPHA:100070, frequent)
- POLG (DNA polymerase gamma, catalytic subunit): Autosomal recessive progressive external ophthalmoplegia (ORPHA:254886, occasional); Mitochondrial neurogastrointestinal encephalomyopathy (ORPHA:298, frequent); mitochondrial DNA depletion syndrome 4b (OMIM:613662, occasional)
- TTI2 (TELO2 interacting protein 2): Severe intellectual disability-short stature-behavioral abnormalities-facial dysmorphism syndrome (ORPHA:391307, occasional)
- EHMT1 (euchromatic histone lysine methyltransferase 1): Kleefstra syndrome due to a point mutation (ORPHA:261652, occasional)
- PNPT1 (polyribonucleotide nucleotidyltransferase 1): spinocerebellar ataxia type 25 (OMIM:608703, 2/10)
- GBA2 (glucosylceramidase beta 2): Autosomal recessive spastic paraplegia type 46 (ORPHA:320391, frequent)
- UBE2A (ubiquitin conjugating enzyme E2 A): X-linked intellectual disability, Nascimento type (ORPHA:163956, frequent)
- AUH (AU RNA binding methylglutaconyl-CoA hydratase): 3-methylglutaconic aciduria type 1 (OMIM:250950, 4/6)
- SMG8 (SMG8 nonsense mediated mRNA decay factor): Alzahrani-Kuwahara syndrome (OMIM:619268, 3/5)
- SQSTM1 (sequestosome 1): Behavioral variant of frontotemporal dementia (ORPHA:275864, frequent)
- PAFAH1B1 (platelet activating factor acetylhydrolase 1b regulatory subunit 1): lissencephaly due to LIS1 mutation (OMIM:607432)
- SNIP1 (Smad nuclear interacting protein 1): psychomotor retardation, epilepsy, and craniofacial dysmorphism (OMIM:614501)
- PPP2R5D (protein phosphatase 2 regulatory subunit B'delta): Houge-Janssens syndrome type 1 (ORPHA:457279, occasional)
- SPG7 (SPG7 matrix AAA peptidase subunit, paraplegin): Spastic paraplegia type 7 (ORPHA:99013, occasional)
- ARSA (arylsulfatase A): metachromatic leukodystrophy, juvenile form (OMIM:250100)
- CARS2 (cysteinyl-tRNA synthetase 2, mitochondrial): Combined oxidative phosphorylation defect type 27 (ORPHA:477774, frequent)
- SNX14 (sorting nexin 14): Intellectual disability-coarse face-macrocephaly-cerebellar hypotrophy syndrome (ORPHA:397709, occasional)
- PEX10 (peroxisomal biogenesis factor 10): peroxisome biogenesis disorder 6B (OMIM:614871, occasional)
- CYP2U1 (cytochrome P450 family 2 subfamily U member 1): hereditary spastic paraplegia 56 (OMIM:615030, 3/7); Autosomal recessive spastic paraplegia type 56 (ORPHA:320411, occasional)
- POMT1 (protein O-mannosyltransferase 1): Congenital muscular dystrophy without intellectual disability (ORPHA:370980, frequent)
- GJA1 (gap junction protein alpha 1): oculodentodigital dysplasia (OMIM:164200)
- LIPT1 (lipoyltransferase 1): lipoyl transferase 1 deficiency (OMIM:616299)
- UNC13D (unc-13 homolog D): Familial hemophagocytic lymphohistiocytosis (ORPHA:540, occasional)
- SAMD9L (sterile alpha motif domain containing 9 like): ataxia-pancytopenia syndrome (OMIM:159550, 1/9)
- CLCN4 (Cl-/H+ antiporter 4): CLCN4-related X-linked intellectual disability syndrome (ORPHA:485350, frequent)
- FBP2 (fructose-bisphosphatase 2): leukodystrophy, childhood-onset, remitting (OMIM:619864, 1/3)
- AP2M1 (adaptor related protein complex 2 subunit mu 1): intellectual developmental disorder 60 with seizures (OMIM:618587, 1/4)
- FKRP (fukutin related protein): muscular dystrophy-dystroglycanopathy type B5 (OMIM:606612); Congenital muscular dystrophy without intellectual disability (ORPHA:370980, frequent); muscular dystrophy-dystroglycanopathy (congenital with brain and eye anomalies), type A5 (OMIM:613153, 1/1)
- TMEM106B (transmembrane protein 106B): Behavioral variant of frontotemporal dementia (ORPHA:275864, frequent); Progressive non-fluent aphasia (ORPHA:100070, frequent)
- SON (SON DNA and RNA binding protein): ZTTK syndrome (OMIM:617140, 4/19); ZTTK syndrome (ORPHA:500150, occasional)
- USP8 (ubiquitin specific peptidase 8): Autosomal recessive spastic paraplegia type 59 (ORPHA:401795)
- KCNMA1 (potassium calcium-activated channel subfamily M alpha 1): Idiopathic Generalized Epilepsy 16 (OMIM:618596, 1/2)
- SCN3A (sodium voltage-gated channel alpha subunit 3): developmental and epileptic encephalopathy, 62 (OMIM:617938, 2/6)
- PRUNE1 (prune exopolyphosphatase 1): neurodevelopmental disorder with microcephaly, hypotonia, and variable brain anomalies (OMIM:617481, 5/13)
- TIMM50 (translocase of inner mitochondrial membrane 50): 3-methylglutaconic aciduria type 9 (OMIM:617698, very rare)
- GALNT2 (polypeptide N-acetylgalactosaminyltransferase 2): congenital disorder of glycosylation, type iit (OMIM:618885, 6/7)
- SLC13A3 (solute carrier family 13 member 3): leukoencephalopathy, acute reversible, with increased urinary alpha-ketoglutarate (OMIM:618384, 1/2)
- TREX1 (three prime repair exonuclease 1): Retinal vasculopathy with cerebral leukoencephalopathy and systemic manifestations (ORPHA:247691, very frequent)
- HTT (huntingtin): Huntington disease (ORPHA:399, occasional); Juvenile Huntington disease (ORPHA:248111, frequent)
- TMEM165 (transmembrane protein 165): TMEM165-congenital disorder of glycosylation (OMIM:614727)
- NAXD (NAD(P)HX dehydratase): NAD(P)HX dehydratase deficiency (OMIM:618321)
- NOTCH3 (notch receptor 3): CADASIL (ORPHA:136, very frequent)
- KMT2E (lysine methyltransferase 2E (inactive)): O'Donnell-Luria-Rodan syndrome (OMIM:618512)
- ACO2 (aconitase 2): infantile cerebellar-retinal degeneration (OMIM:614559, 4/8)
- MTHFR (methylenetetrahydrofolate reductase): Homocystinuria due to methylene tetrahydrofolate reductase deficiency (ORPHA:395, occasional)
- RRM2B (ribonucleotide reductase regulatory TP53 inducible subunit M2B): Mitochondrial neurogastrointestinal encephalomyopathy (ORPHA:298, frequent)
- MEF2C (myocyte enhancer factor 2C): neurodevelopmental disorder with hypotonia, stereotypic hand movements, and impaired language (OMIM:613443)
- ACADS (acyl-CoA dehydrogenase short chain): short chain acyl-CoA dehydrogenase deficiency (OMIM:201470)
- CTNS (cystinosin, lysosomal cystine transporter): Infantile nephropathic cystinosis (ORPHA:411629, occasional)
- DPYS (dihydropyrimidinase): dihydropyrimidinuria (OMIM:222748)
- TREM2 (triggering receptor expressed on myeloid cells 2): Behavioral variant of frontotemporal dementia (ORPHA:275864, frequent); Progressive non-fluent aphasia (ORPHA:100070, frequent)
- DNMT1 (DNA methyltransferase 1): Autosomal dominant cerebellar ataxia-deafness-narcolepsy syndrome (ORPHA:314404, occasional)
- KIF1C (kinesin family member 1C): Autosomal spastic paraplegia type 58 (ORPHA:397946, very frequent)
- PRF1 (perforin 1): Familial hemophagocytic lymphohistiocytosis (ORPHA:540, occasional)
- DCDC2 (doublecortin domain containing 2): Senior-Boichis syndrome (ORPHA:84081, occasional)
- GJB1 (gap junction protein beta 1): Charcot-Marie-Tooth disease X-linked dominant 1 (OMIM:302800)
- GFAP (glial fibrillary acidic protein): Alexander disease type I (ORPHA:363717, very frequent)
- GBE1 (1,4-alpha-glucan branching enzyme 1): adult polyglucosan body disease (OMIM:263570)
- MTFMT (mitochondrial methionyl-tRNA formyltransferase): combined oxidative phosphorylation defect type 15 (OMIM:614947)
- CDC42 (cell division cycle 42): Takenouchi-Kosaki syndrome (OMIM:616737)
- GATAD2B (GATA zinc finger domain containing 2B): Severe intellectual disability-poor language-strabismus-grimacing face-long fingers syndrome (ORPHA:363686, frequent)
- ABCD1 (ATP binding cassette subfamily D member 1): adrenoleukodystrophy (OMIM:300100); CADDS (ORPHA:369942, frequent)

Genes in whose patients this phenotype was looked for and not seen (1):
- SPG11 : amyotrophic lateral sclerosis type 5 (OMIM:602099, 0/23)

Identifier: HP:0002500
Synonyms: Abnormality of subcortical white matter; Abnormality of the cerebral white matter; Cerebral white matter abnormalities; Leukoaraiosis; White matter abnormalities; White matter alterations
Parent terms: is a Abnormal cerebral subcortex morphology
Child terms with annotated genes: Abnormal corpus callosum morphology (998); Abnormal periventricular white matter morphology (154); Abnormal posterior periventricular white matter morphology (1); Focal white matter lesions (15); Multifocal cerebral white matter abnormalities (16); Hypointensity of cerebral white matter on MRI (14); Diffuse white matter abnormalities (39); Cerebral dysmyelination (22); Diffuse swelling of cerebral white matter (4); Subcortical white matter calcifications (8); Aplasia/Hypoplasia of the cerebral white matter (26); Abnormality of the internal capsule (4); Cerebral white matter atrophy (63); Abnormality of the anterior commissure (8); Hyperintensity of cerebral white matter on MRI (83); Reduced cerebral white matter volume (64)
